Organism: Rattus norvegicus
Source: Alliance of Genome Resources disease annotations
Evidence codes: IEA electronic annotation; IEP expression pattern; IMP mutant phenotype

Associated genes (40):
- Acta1 (actin, alpha 1, skeletal muscle): implicated via orthology, IEA based on ACTA1 (Hsa)
- Banf1 (barrier to autointegration nuclear assembly factor 1): implicated via orthology, IEA based on baf-1 (Cel)
- Capn3 (calpain 3): implicated via orthology, IEA based on CAPN3 (Hsa)
- Cav3 (caveolin 3): implicated via orthology, IEA based on CAV3 (Hsa); IEA based on cav3 (Dre)
- Cavin4 (caveolae associated protein 4): implicated via orthology, IEA based on cavin4b (Dre)
- Chkb (choline kinase beta): implicated via orthology, IEA based on CHKB (Hsa)
- Col6a3 (collagen type VI alpha 3 chain): implicated via orthology, IEA based on COL6A3 (Hsa)
- Dag1 (dystroglycan 1): implicated via orthology, IEA based on Dg (Dme)
- Dmd (dystrophin): implicated, IMP (Dmd<em1Gene>) PMID:41502415; IMP PMID:41502415 | implicated via orthology, IEA based on Dys (Dme)
- Dysf (dysferlin): implicated via orthology, IEA based on DYSF (Hsa), dysf (Dre)
- Fkrp (fukutin related protein): implicated via orthology, IEA based on FKRP (Hsa), Fkrp (Mmu), fkrp (Dre)
- Fktn (fukutin): marker via orthology, IEA based on FKTN (Hsa)
- Flad1 (flavin adenine dinucleotide synthetase 1): implicated via orthology, IEA based on FLAD1 (Hsa)
- Lama1 (laminin subunit alpha 1): implicated via orthology, IEA based on lam-3 (Cel)
- Lama2 (laminin subunit alpha 2): implicated via orthology, IEA based on LAMA2 (Hsa); IEA based on lam-3 (Cel), lama2 (Dre)
- Lmna (lamin A/C): implicated via orthology, IEA based on LamC (Dme), lmn-1 (Cel)
- Lmnb1 (lamin B1): implicated via orthology, IEA based on LamC (Dme), lmn-1 (Cel)
- Lmnb2 (lamin B2): implicated via orthology, IEA based on LamC (Dme), lmn-1 (Cel)
- Myh8 (myosin heavy chain 8): marker via orthology, IEA based on MYH8 (Hsa)
- Myot (myotilin): implicated via orthology, IEA based on MYOT (Hsa)
- Plin4 (perilipin 4): implicated via orthology, IEA based on PLIN4 (Hsa)
- Pomgnt1 (protein O-linked mannose N-acetylglucosaminyltransferase 1 (beta 1,2-)): implicated via orthology, IEA based on POMGNT1 (Hsa)
- Pomt1 (protein-O-mannosyltransferase 1): implicated via orthology, IEA based on POMT1 (Hsa)
- Pomt2 (protein-O-mannosyltransferase 2): implicated via orthology, IEA based on POMT2 (Hsa)
- Popdc3 (popeye domain cAMP effector 3): implicated via orthology, IEA based on popdc3 (Dre)
- Sgca (sarcoglycan, alpha): implicated via orthology, IEA based on SGCA (Hsa)
- Sgcb (sarcoglycan, beta): implicated via orthology, IEA based on SGCB (Hsa)
- Sgcd (sarcoglycan, delta): implicated via orthology, IEA based on SGCD (Hsa), Scgδ (Dme)
- Sgcg (sarcoglycan, gamma): implicated via orthology, IEA based on Scgδ (Dme)
- Sgcz (sarcoglycan zeta): implicated via orthology, IEA based on Scgδ (Dme)
- Snta1 (syntrophin, alpha 1): implicated via orthology, IEA based on Syn1 (Dme)
- Sntb1 (syntrophin, beta 1): implicated via orthology, IEA based on Syn1 (Dme)
- Sntb2 (syntrophin, beta 2): implicated via orthology, IEA based on Syn1 (Dme)
- Syne1 (spectrin repeat containing nuclear envelope protein 1): implicated via orthology, IEA based on SYNE1 (Hsa)
- Tnf (tumor necrosis factor): marker via orthology, IEA based on TNF (Hsa)
- Trim2 (tripartite motif-containing 2): implicated via orthology, IEA based on tn (Dme)
- Trim3 (tripartite motif-containing 3): implicated via orthology, IEA based on tn (Dme)
- Trim32 (tripartite motif-containing 32): implicated via orthology, IEA based on TRIM32 (Hsa)
- Trim63 (tripartite motif containing 63): marker, IEP PMID:24710205 | implicated, IMP PMID:24710205; IMP (Trim63<em1(hiLuc)>) PMID:24710205
- Utrn (utrophin): implicated via orthology, IEA based on Dys (Dme)

Further genes annotated to more specific terms (166):
Ano5, Anxa11, Asah1, B3galnt2, B4gat1, Bet1, C13h1orf226, Cacna1c, Cacna1d, Cacna1f, Cacna1s, Capn1, Capn11, Capn12, Capn13, Capn2, Capn8, Capn9, Celf1, Celf3, Celf4, Celf5, Celf6, Clcn1, Cnbp,
Col12a1, Col4a1, Col6a1, Col6a2, Crppa, Ctnnal1, Ctss, Des, Dmpk, Dnajb1, Dnajb13, Dnajb2, Dnajb3, Dnajb4, Dnajb5, Dnajb6, Dnajb6-ps10, Dnajb7, Dnajb8, Dnmt3b, Dok7, Dpm3, Drp2, Dtna, Dtnb,
Dux4, Dync1h1, Egf, Emd, Eml1, Eml2, Eml3, Eml4, Eml5, Fat1, Fer1l4, Fer1l6, Fhl1, Flna, Flnb, Flnc, Frg1, Frg1-ps1, Gipc1, Gmppb, Gne, Gosr2, Gsr, Hif1a, Hmgcr,
Hmgn2, Hnrnpa1, Hnrnpa1-ps20, Hnrnpa2b1, Hnrnpa3, Hnrnpab, Hnrnpdl, Hook1, Hook2, Hook3, Inpp5k, Itga7, Jag2, Kcnma1, Kcnu1, Large1, Ldb3, Lemd1, Lemd3, Lims2, LOC100911361, LOC120096281, Lrif1, Lrp12, Matr3,
Mbnl1, Mbnl2, Mbnl3, Msi1, Msi2, Msto1, Mtap, Myf5, Myf6, Myh13, Myh15, Myh3, Myh4, Myh6, Myh7, Myh7b, Myod1, Myof, Myog, Nos1, Nos1ap, Otof, Pabpn1, Pabpn1l, Pfkm,
Pitx2, Pla2g6, Plec, Poglut1, Pomgnt2, Pomk, Popdc1, Psmc5, Rbfox2, Rilpl1, Rxylt1, Scn4a, Selenon, Six4, Six5, Slc25a31, Slc25a4, Slc25a5, Slc25a5-ps11, Slc25a5-ps9, Slc6a5, Smchd1, Sntg1, Sntg2, Snupn,
Sqstm1, Stub1, Syne2, Tcap, Timp2, Tmem43, Tnpo3, Tor1aip1, Trappc11, Trip4, Ttn, Vcp, Vdr, Vwa1, Zcchc13, Zmpste24

Disease: muscular dystrophy
A myopathy is characterized by progressive skeletal muscle weakness degeneration.
Identifier: DOID:9884
Synonyms: muscular dystrophies; myodystrophica; myodystrophies; myodystrophy
Parent terms: is a myopathy
Child terms with annotated genes: congenital muscular dystrophy (32); oculopharyngodistal myopathy (3); autosomal recessive distal hereditary motor neuronopathy 7 (1); oculopharyngeal muscular dystrophy (2); distal myopathy (21); glycogen storage disease VII (2); Duchenne muscular dystrophy (44); limb-girdle muscular dystrophy (75); Emery-Dreifuss muscular dystrophy (21); facioscapulohumeral muscular dystrophy (13); myotonic disease (28); Becker muscular dystrophy (1)
